regulation of stem cell proliferation
Mus musculus, Gene Ontology annotations

Any process that modulates the frequency, rate or extent of stem cell proliferation. A stem cell is a cell that retains the ability to divide and proliferate throughout life to provide progenitor cells that can differentiate into specialized cells.

Identifier: GO:0072091
Parent terms: is a regulation of cell population proliferation
Regulates: regulates stem cell proliferation
Child terms with annotated genes: regulation of hematopoietic stem cell proliferation (12); regulation of mesenchymal stem cell proliferation (8); negative regulation of stem cell proliferation (11); positive regulation of stem cell proliferation (35)
Aspect: biological process
Evidence codes: IBA biological aspect of ancestor; IDA direct assay; IEA electronic annotation; IGI genetic interaction; IMP mutant phenotype; ISO sequence orthology

Genes annotated directly (11):
- Ago3 (argonaute RISC catalytic subunit 3): involved in, IEA; ISO
- Dgcr8 (DGCR8, microprocessor complex subunit): acts upstream of or within, IMP PMID:21609717
- Fgfr1 (fibroblast growth factor receptor 1): involved in, ISO
- Hmgb2 (high mobility group box 2): involved in, IMP PMID:24391977
- Mpl (Mpl proto-oncogene, thrombopoietin receptor): acts upstream of or within, IMP PMID:20711984
- Ncoa3 (nuclear receptor coactivator 3): acts upstream of or within, IMP PMID:22977234
- Nf2 (neurofibromin 2): acts upstream of or within, IGI with Yap1 PMID:25433207; IMP PMID:25433207
- Sox17 (SRY (sex determining region Y)-box 17): acts upstream of or within, IDA (regulates stem cell proliferation) PMID:20228271
- Sox18 (SRY (sex determining region Y)-box 18): acts upstream of or within, IDA (regulates stem cell proliferation) PMID:20228271
- Yap1 (yes-associated protein 1): acts upstream of or within, IMP (regulates stem cell proliferation) PMID:19853564; IDA (regulates stem cell proliferation) PMID:19952108; IGI with Nf2 PMID:25433207; ISO PMID:25433207 | involved in, IBA; IEA
- Zfp36l1 (zinc finger protein 36, C3H type-like 1): involved in, IDA PMID:24733888

Further genes annotated to more specific terms (49):
Ace, Atxn1l, Bmp4, Ccne1, Cxcl1, Dppa2, Eif2ak2, Epcam, Fbln1, Fermt1, Fermt2, Gja1, Hdac5, Hmga2, Hnrnpu, Irgm1, Kat7, Kdf1, Kdm1a, Kitl, Ltbp3, Mir205, Mir320, Mir702, N4bp2l2,
Nfatc1, Nfya, Ngf, Nr2e1, Ovol1, Ovol2, Ovol3, Pdcd2, Pim1, Prnp, Ptprc, Septin4, Setd1a, Sirt6, Snai2, Sox11, Taf4b, Tbx3, Tert, Tgfb1, Tgfbr1, Thpo, Tsc22d1, Vegfc
